Carney-Stratakis syndrome
Rattus norvegicus, Alliance of Genome Resources disease annotations

A syndrome that is characterized by the presence of multicentric paragangliomas and multifocal gastrointestinal stromal sarcoma tumors.

Identifier: DOID:0080533
Synonyms: Carney dyad; gist-paraganglioma dyad; paraganglioma and gastric stromal sarcoma; paraganglioma and gastric stromal sarcoma syndrome; paraganglioma and gastrointestinal stromal tumor
Parent terms: is a autosomal dominant disease; is a paraganglioma; is a syndrome; is a gastrointestinal stromal tumor
Evidence codes: IEA electronic annotation

Associated genes (3):
- Sdhd (succinate dehydrogenase complex subunit D): implicated via orthology, IEA based on SDHD (Hsa)
- Sdhb (succinate dehydrogenase complex iron sulfur subunit B): implicated via orthology, IEA based on SDHB (Hsa)
- Sdhc (succinate dehydrogenase complex subunit C): implicated via orthology, IEA based on SDHC (Hsa)
